Organism: Mus musculus
Source: miEAA, GO Annotations indirect mature

microRNAs (26):
mmu-miR-26a-5p, mmu-miR-542-3p, mmu-miR-15a-5p, mmu-miR-546, mmu-miR-1195, mmu-miR-5120, mmu-miR-297a-5p, mmu-miR-324-3p, mmu-miR-10b-5p, mmu-miR-804, mmu-miR-466l-5p, mmu-miR-10a-5p, mmu-miR-425-5p, mmu-miR-706, mmu-miR-3074-2-3p, mmu-miR-761, mmu-miR-3100-3p, mmu-miR-1892, mmu-miR-466i-5p, mmu-miR-466k, mmu-miR-214-3p, mmu-miR-665-3p, mmu-miR-3089-5p, mmu-miR-758-3p, mmu-miR-466d-5p,
mmu-miR-136-5p

microRNA set: perisynaptic extracellular matrix (GO:0098966)
